Organism: Homo sapiens
Source: Gene Ontology annotations
Aspect: biological process
Evidence codes: IDA direct assay

Genes annotated directly (1):
- TCF25 (TCF25 ribosome quality control complex subunit): involved in, IDA PMID:30244831

Further genes annotated to more specific terms (5):
- BIRC2 (baculoviral IAP repeat containing 2)
- GABARAP (GABA type A receptor-associated protein)
- IP6K2 (inositol hexakisphosphate kinase 2)
- PPIA (peptidylprolyl isomerase A)
- TRIM44 (TRIM family member 44)

GO term: regulation of protein K48-linked ubiquitination
Any process that modulates the rate, frequency or extent of protein K-48-linked ubiquitination, a protein ubiquitination process in which a polymer of ubiquitin, formed by linkages between lysine residues at position 48 of the ubiquitin monomers, is added to a protein. K48-linked ubiquitination targets the substrate protein for degradation.
Identifier: GO:0061945
Parent terms: is a regulation of protein polyubiquitination
Regulates: regulates protein K48-linked ubiquitination
Child terms with annotated genes: negative regulation of protein K48-linked ubiquitination (2); positive regulation of protein K48-linked ubiquitination (3)
